Curated Gene Ontology annotations of one organism
Evidence codes: ISS sequence or structural similarity

plastid (cellular component, GO:0009536)
- matK (Maturase): located in, ISS PMID:10588717

Organism: Oryza meridionalis
